PMC8851282-mmc3.xlsx-sat Doxo CDKN1A down-Gene Name
Homo sapiens, Enrichr library Rummagene signatures

Study: PMC8851282
Set type: gene sets mined from supplementary tables of open-access papers
Resource: https://rummagene.com/

Labelled down (366):
ABCG2, ABI3BP, ACIN1, ACTA1, ACTB, ACTN4, ADD3, ADSS2, AGPAT4, AKR1A1, ALDOA, ANK1, ANTKMT, ANXA11, ANXA2, ANXA2P2, AP1AR, AP3S1, ARF1, ARF5, ARMCX2, ARMCX3, ARPC4, ASAH1, ATP2B4,
ATP2C1, ATP5F1B, ATP6V0E1, AUH, AXL, BCAP31, BGN, BIRC6, BMP1, BMPR2, BNIP2, BOC, BTG2, BZW1, C2, CACYBP, CALD1, CALM3, CAMK2D, CAPZA2, CARD19, CAV2, CBX3, CCL19, CCN1,
CCND1, CCNL2, CCNT2, CCT2, CCT7, CD302, CD44, CD82, CDC16, CDC42EP5, CDK12, CDK17, CETN2, CFH, CHIC2, CHRDL2, CLDN1, CLIC1, CLSTN1, CMAS, CMTM6, CNN3, COL5A2, COL6A1, COMMD1,
COPA, COPS6, COX5A, COX6B1, CPE, CR1, CR1L, CREB3L1, CRIP1, CRIP2, CRLF1, CSNK1D, CTSO, CXCL1, CXCL2, CXCL3, CYB5A, CYC1, CYGB, DAPK2, DCAKD, DCTN3, DDX41, DDX50, DHRS3,
DIABLO, DNAJA4, DNAJB4, DNAJC1, DNAJC15, DNAJC8, DUSP1, EBF1, ECM2, EEA1, EEF1G, EGFL6, EI24, EIF2B2, EIF4G1, EMP3, ENO3, ENTR1, ERCC1, ESYT2, F2R, FGL2, FHL1, FKBP1A, FKBP1C,
FMO2, FOS, FSTL1, GAMT, GAPDH, GAS6, GATAD1, GATAD2B, GGNBP2, GJA1, GLRX3, GNA13, GNAI3, GPBP1, GPC6, GPM6A, GPX1, GPX3, GRN, GSPT1, GTF3C2, GXYLT2, HDLBP, HIBADH, HM13,
HMG20B, HNRNPLL, HSBP1, HSPD1, ID1, ID3, IDH3B, IDH3G, IER2, IER3IP1, IFITM1, IFITM2, IFITM3, IGFBP4, IGFBP6, IGFBP7, IL33, INSIG2, IPO7, ISLR, ITGB1, ITGB4, JUNB, KCNJ2, KDELR2,
KDM6B, KLF2, KRCC1, LAMTOR1, LASP1, LITAF, LRP10, LRRC8A, LSM7, LYPD2, MACF1, MAGT1, MAP1B, MAP7D1, MARF1, MAT2B, MCU, MDH2, MEST, MGST1, MICOS10, MID1, MLF2, MOSPD1, MOXD1,
MRPL13, MRPL15, MRPL27, MRPS28, MTPN, MYF5, MYL11, NARS1, NCKAP1, NDUFB2, NDUFS3, NDUFS4, NFIA, NFKBIA, NFU1, NHERF2, NINJ1, NME1-NME2, NME2, NME2P1, NPM1, NPPC, NR2F2, NRP1, NUPR1,
NUS1, OXCT1, PA2G4, PALM2AKAP2, PAM16, PAX7, PCM1, PDLIM2, PDLIM4, PEX19, PHB2, PHF3, PHIP, PHPT1, PINK1, PKM, PLS3, POSTN, PPIC, PPP1CC, PPP1R15A, PRDX3, PRMT1, PROX1, PSMA2,
PSMD4, PSMD8, PTHLH, PTP4A1, PUM1, PXDC1, RAB18, RABAC1, RARRES2, RASGRP2, REEP3, RHOH, RHOJ, RHOT1, RNF11, RNF115, RPL22, RUNX1T1, RWDD1, S100A11, S100A6, SARAF, SARNP, SDC4, SDF2,
SEC61B, SERINC1, SERP1, SERPING1, SERPINH1, SF3B5, SFRP5, SH3BGRL, SIK1, SKIL, SLBP, SLC10A6, SLC16A1, SLC48A1, SMC6, SMG6, SMIM19, SMU1, SNX6, SOCS3, SPATS2L, SPOP, SPRY1, SS18, SSH2,
SSPN, SSR1, SSR2, SSR3, STARD3NL, STK24, STUB1, SUCLA2, SUCLG1, SWI5, TAGLN2, TANC1, TAP2, TAPBP, TCEAL8, TDP2, TEAD1, TIPIN, TLE5, TM9SF3, TMA7, TMA7B, TMED7, TMED7-TICAM2, TMEM160,
TMEM47, TMEM50A, TMEM59, TMX1, TNFRSF12A, TOB2, TPM1, TPM3, TPP1, TPP2, TPPP3, TRAF2, TRAM1, TRAP1, TRAPPC2L, TSC22D3, TSPAN31, TSPO, TTC1, TTC3, TUBB6, TXNDC16, TXNRD1, UBA2, UBE2G1,
VAPB, VCP, VDAC1, VDAC2, VMA21, VTN, WDR44, WLS, WSB1, WTAP, XBP1, YIF1B, ZBTB38, ZFP36, ZFR, ZSCAN26
